Relations of Homo sapiens SEPTIN3 in curated interaction databases, through Pathway Commons

SEPTIN3 interacts with ACAP3 (BioGRID) [PMID 33961781]; BTBD9 (IntAct/BioGRID) [PMID 26186194, 28514442, 33961781]; CBR4 (IntAct/BioGRID) [PMID 26186194, 28514442, 33961781]; CDC37 (IntAct/BioGRID) [PMID 32296183]; CDC42EP4 (IntAct/BioGRID) [PMID 26186194, 28514442, 33961781]; CHRM3 (IntAct/BioGRID) [PMID 28298427]; CKS1B (IntAct/BioGRID) [PMID 25416956, 32296183]; COPB2 (BioGRID) [PMID 35271311]; CREBBP (BioGRID) [PMID 32238831]; DDIT4L (IntAct/BioGRID) [PMID 32296183]; DNAAF2 (IntAct/BioGRID) [PMID 28514442, 33961781]; EGFR (IntAct/BioGRID) [PMID 35384245]; EIF6 (BioGRID/HPRD) [PMID 16169070]; EPHB2 (IntAct/BioGRID) [PMID 35384245]; ESR1 (IntAct/BioGRID) [PMID 31527615]; FGFR1 (IntAct/BioGRID) [PMID 35384245]; FGFR4 (IntAct/BioGRID) [PMID 35384245]; GABARAPL2 (IntAct/BioGRID) [PMID 35932293]; GPM6A (BioGRID) [PMID 33961781]; HSD17B8 (IntAct/BioGRID) [PMID 26186194, 28514442, 33961781]; LASP1 (IntAct/BioGRID) [PMID 25416956]; MAP1LC3B (IntAct/BioGRID) [PMID 35932293]; MAPK6 (IntAct/BioGRID) [PMID 21900206]; MAPT (IntAct) [PMID 35063084]; MOB1A (IntAct/BioGRID) [PMID 25416956, 32296183].
SEPTIN3 interacts with MRPL12 (IntAct/BioGRID) [PMID 28514442, 33961781]; NTAQ1 (IntAct/BioGRID) [PMID 25416956]; NUFIP1 (BioGRID) [PMID 33961781]; PCMTD1 (IntAct/BioGRID) [PMID 28514442]; PCMTD2 (IntAct/BioGRID) [PMID 26186194, 28514442]; PELI2 (IntAct/BioGRID) [PMID 32296183]; PRKG1 (HPRD) [PMID 15107017]; RNF4 (IntAct/BioGRID) [PMID 32296183]; RNF8 (IntAct/BioGRID) [PMID 25416956, 31515488, 32296183]; RSPH1 (IntAct) [PMID 35914814]; SDCBP (IntAct/BioGRID) [PMID 25416956, 32296183]; SELENOF (IntAct/BioGRID) [PMID 29410696]; SEPTIN1 (IntAct/BioGRID) [PMID 26186194, 28514442, 32296183, 33961781]; SEPTIN10 (IntAct/BioGRID) [PMID 26186194, 28514442, 33961781]; SEPTIN11 (IntAct/BioGRID) [PMID 26186194, 28514442, 33961781, 35271311]; SEPTIN12 (IntAct/BioGRID) [PMID 26186194, 28514442, 33961781]; SEPTIN14 (IntAct/BioGRID) [PMID 26186194, 28514442, 33961781]; SEPTIN2 (IntAct/BioGRID) [PMID 26186194, 28514442, 33961781, 35271311]; SEPTIN4 (IntAct/BioGRID) [PMID 26186194, 28514442, 33961781]; SEPTIN5 (IntAct/BioGRID) [PMID 26186194, 28514442, 33961781]; SEPTIN6 (IntAct/BioGRID) [PMID 25416956, 26186194, 28514442, 33961781]; SEPTIN7 (IntAct/BioGRID) [PMID 26186194, 28514442, 33961781, 35271311]; SEPTIN8 (IntAct/BioGRID) [PMID 26186194, 28514442, 33961781, 35271311]; SEPTIN9 (IntAct/BioGRID) [PMID 26186194, 28514442, 33961781, 35271311]; SLC39A14 (IntAct/BioGRID) [PMID 32296183].
SEPTIN3 interacts with SNCA (BioGRID) [PMID 36634849]; TRIM11 (BioGRID) [PMID 33961781]; TRIM67 (BioGRID) [PMID 36215168]; TUBB8 (BioGRID) [PMID 33961781]; WBP2 (IntAct/HPRD) [PMID 16169070]; WDTC1 (IntAct/BioGRID) [PMID 28514442, 33961781].